# 2-Methyl-3-oxopropanoic acid

Organism: Homo sapiens
Source: Harmonizome dataset HMDB Metabolites of Enzymes
Set type: metabolite
Association: protein-metabolite associations by manual literature curation
Measurement: association by literature curation

The 2-methyl-3-oxo derivative of propanoic acid. (Chemical Entities of Biological Interest Ontology, CHEBI_16256)

Genes (7):
ABAT, AGXT2, ALDH2, ALDH6A1, AOX1, EHHADH, HIBADH

Link: http://www.hmdb.ca/metabolites/HMDB01172
